Organism: Schizosaccharomyces pombe
Source: Gene Ontology annotations
Aspect: molecular function
Evidence codes: IDA direct assay

Genes annotated directly (1):
- psk1: enables, IDA (has input rps601; part of positive regulation of cytoplasmic translation) PMID:22976295; IDA (has input rps602; part of positive regulation of cytoplasmic translation) PMID:22976295

GO term: ribosomal protein S6 kinase activity
Catalysis of the reaction: ribosomal protein S6 + ATP = ribosomal protein S6 phosphate + ATP.
Identifier: GO:0004711
Parent terms: is a protein serine/threonine kinase activity
